fucose metabolic process
Gallus gallus, Gene Ontology annotations

The chemical reactions and pathways involving fucose, or 6-deoxygalactose, which has two enantiomers, D-fucose and L-fucose.

Identifier: GO:0006004
Synonyms: fucose metabolism
Parent terms: is a hexose metabolic process
Child terms with annotated genes: L-fucose metabolic process (1)
Aspect: biological process
Evidence codes: IBA biological aspect of ancestor; IEA electronic annotation

Genes annotated directly (2):
- FUCA1 (alpha-L-fucosidase 1): involved in, IEA; IBA
- FUCA2 (alpha-L-fucosidase 2): involved in, IEA; IBA

Further genes annotated to more specific terms (1):
- FPGT (fucose-1-phosphate guanylyltransferase)
